Organism: Homo sapiens
Source: Enrichr library GO Molecular Function 2026
Set type: genes annotated to a Gene Ontology molecular function
Resource: http://www.geneontology.org/

Genes (9):
- DCP2 (decapping mRNA 2)
- NUDT1 (nudix hydrolase 1)
- NUDT16 (nudix hydrolase 16)
- NUDT16L1 (nudix hydrolase 16 like 1)
- NUDT17 (nudix hydrolase 17)
- NUDT3 (nudix hydrolase 3)
- NUDT4 (nudix hydrolase 4)
- NUDT5 (nudix hydrolase 5)
- NUDT7 (nudix hydrolase 7)

Gene set: 5'-(N(7)-methylguanosine 5'-triphospho)-[mRNA] Hydrolase Activity (GO:0140933)
